Extracellular matrix organization
Homo sapiens, miEAA, miRPathDB Reactome mature

microRNAs (13):
- hsa-miR-124-3p
- hsa-miR-140-5p
- hsa-miR-143-3p
- hsa-miR-145-5p
- hsa-miR-152-3p
- hsa-miR-29a-3p
- hsa-miR-29b-1-5p
- hsa-miR-29b-3p
- hsa-miR-29c-3p
- hsa-miR-3186-3p
- hsa-miR-335-5p
- hsa-miR-451a
- hsa-miR-767-5p
